# left ventricular cardiac muscle tissue morphogenesis

Organism: Canis lupus familiaris
Source: Gene Ontology annotations
Aspect: biological process
Evidence codes: IEA electronic annotation

The process in which the anatomical structures of left cardiac ventricle muscle are generated and organized.

Genes annotated directly (2):
- EDNRA (endothelin receptor type A): involved in, IEA
- SMAD4 (SMAD family member 4): involved in, IEA

Identifier: GO:0003220
Synonyms: left ventricular myocardium morphogenesis
Parent terms: is a ventricular cardiac muscle tissue morphogenesis; part of cardiac left ventricle morphogenesis
